Decreased Circulating Chloride Level MP:0003020
Mus musculus, Enrichr library MGI Mammalian Phenotype Level 4 2024

Set type: genes associated with a phenotype
Resource: http://www.informatics.jax.org/

Genes (57):
- Abhd8 (abhydrolase domain containing 8)
- ACSM2A
- Adad1 (adenosine deaminase domain containing 1)
- Adcy9 (adenylate cyclase 9)
- Agpat1 (1-acylglycerol-3-phosphate O-acyltransferase 1)
- Ap4e1 (adaptor-related protein complex AP-4, epsilon 1)
- Apoc4 (apolipoprotein C-IV)
- Aqp1 (aquaporin 1)
- Atf2 (activating transcription factor 2)
- Bsnd (barttin CLCNK type accessory beta subunit)
- Btbd8 (BTB domain containing 8)
- Cdca8 (cell division cycle associated 8)
- Chn1 (chimerin 1)
- Clcnka (chloride channel, voltage-sensitive Ka)
- Cpa2 (carboxypeptidase A2, pancreatic)
- Cpe (carboxypeptidase E)
- Cul4a (cullin 4A)
- Cyp11b1 (cytochrome P450, family 11, subfamily b, polypeptide 1)
- Eif4enif1 (eukaryotic translation initiation factor 4E nuclear import factor 1)
- Eif4g2 (eukaryotic translation initiation factor 4, gamma 2)
- Elk4 (ETS transcription factor ELK4)
- Farsa (phenylalanyl-tRNA synthetase, alpha subunit)
- Foxo3 (forkhead box O3)
- Gipc3 (GIPC PDZ domain containing family, member 3)
- Hmbox1 (homeobox containing 1)
- Hsd11b2 (hydroxysteroid 11-beta dehydrogenase 2)
- Hsd17b1 (hydroxysteroid (17-beta) dehydrogenase 1)
- Hspa5 (heat shock protein family A (Hsp70) member 5)
- Insig1 (insulin induced gene 1)
- Ipp (IAP promoted placental gene)
- Kctd1 (potassium channel tetramerisation domain containing 1)
- Krt1 (keratin 1)
- Lepr (leptin receptor)
- Lrba (LPS-responsive beige-like anchor)
- Oxgr1 (oxoglutarate (alpha-ketoglutarate) receptor 1)
- Pdgfd (platelet-derived growth factor, D polypeptide)
- Phip (pleckstrin homology domain interacting protein)
- Ppp1r35 (protein phosphatase 1, regulatory subunit 35)
- Prkab1 (protein kinase, AMP-activated, beta 1 non-catalytic subunit)
- Proser2 (proline and serine rich 2)
- Rad21l (RAD21-like (S. pombe))
- Rin3 (Ras and Rab interactor 3)
- Rnf25 (ring finger protein 25)
- Rnf7 (ring finger protein 7)
- Skic2 (SKI2 subunit of superkiller complex)
- Slc12a1 (solute carrier family 12, member 1)
- Slc25a4 (solute carrier family 25 (mitochondrial carrier, adenine nucleotide translocator), member 4)
- Slc26a3 (solute carrier family 26, member 3)
- Slc28a1 (solute carrier family 28 (sodium-coupled nucleoside transporter), member 1)
- Stx19 (syntaxin 19)
- Tbc1d4 (TBC1 domain family, member 4)
- Tmt1b (thiol methyltransferase 1B)
- Vsx1 (visual system homeobox 1)
- Wnk4 (WNK lysine deficient protein kinase 4)
- Wwox (WW domain-containing oxidoreductase)
- Zbtb24 (zinc finger and BTB domain containing 24)
- Zscan10 (zinc finger and SCAN domain containing 10)
